abnormality of oral mucosa
Homo sapiens, Harmonizome dataset GWASdb SNP-Phenotype Associations

Abnormality of the oral mucosa. (Human Phenotype Ontology, HP_0011830)

Link: http://jjwanglab.org/gwasdb/gwasdb2/gwasdb2/go_trait/HP:0011830
Set type: phenotype
Association: gene-phenotype associations by manual GWAS curation
Measurement: genetic association by data aggregation from genome-wide association and other genetic association studies

Genes (51):
- GLT6D1 (glycosyltransferase 6 domain containing 1)
- ADGRE1 (adhesion G protein-coupled receptor E1)
- NKAIN2 (sodium/potassium transporting ATPase interacting 2)
- BIRC5 (baculoviral IAP repeat containing 5)
- TENM2 (teneurin transmembrane protein 2)
- WDR73 (WD repeat domain 73)
- TIMP2 (TIMP metallopeptidase inhibitor 2)
- THSD4 (thrombospondin type 1 domain containing 4)
- LBP (lipopolysaccharide binding protein)
- FBXO38 (F-box protein 38)
- OTOF (otoferlin)
- IGF2R (insulin like growth factor 2 receptor)
- ROBO2 (roundabout guidance receptor 2)
- CSMD1 (CUB and Sushi multiple domains 1)
- ACTN2 (actinin alpha 2)
- UHRF2 (ubiquitin like with PHD and ring finger domains 2)
- ERC2 (ELKS/RAB6-interacting/CAST family member 2)
- ST20 (suppressor of tumorigenicity 20)
- GRID1 (glutamate ionotropic receptor delta type subunit 1)
- TBC1D1 (TBC1 domain family member 1)
- ROCK1P1 (Rho associated coiled-coil containing protein kinase 1 pseudogene 1)
- ACTN1 (actinin alpha 1)
- ETNK2 (ethanolamine kinase 2)
- ERGIC1 (endoplasmic reticulum-golgi intermediate compartment 1)
- SCN2A (sodium voltage-gated channel alpha subunit 2)
- LRP1B (LDL receptor related protein 1B)
- ZNF579 (zinc finger protein 579)
- TGIF1 (TGFB induced factor homeobox 1)
- RBFOX1 (RNA binding fox-1 homolog 1)
- CAMTA1 (calmodulin binding transcription activator 1)
- PSMA8 (proteasome 20S subunit alpha 8)
- KCNJ16 (potassium inwardly rectifying channel subfamily J member 16)
- CCDC13 (coiled-coil domain containing 13)
- NLGN1 (neuroligin 1)
- KDM4B (lysine demethylase 4B)
- HYCC1 (hyccin PI4KA lipid kinase complex subunit 1)
- NPAP1 (nuclear pore associated protein 1)
- GRIK1 (glutamate ionotropic receptor kainate type subunit 1)
- ABCA1 (ATP binding cassette subfamily A member 1)
- NKAIN3 (sodium/potassium transporting ATPase interacting 3)
- GPN1 (GPN-loop GTPase 1)
- IQSEC1 (IQ motif and Sec7 domain ArfGEF 1)
- FOXA1 (forkhead box A1)
- HLA-DOA (major histocompatibility complex, class II, DO alpha)
- HS6ST2 (heparan sulfate 6-O-sulfotransferase 2)
- PTPRT (protein tyrosine phosphatase receptor type T)
- SMURF2 (SMAD specific E3 ubiquitin protein ligase 2)
- FAM135B (family with sequence similarity 135 member B)
- ITGA8 (integrin subunit alpha 8)
- CDH13 (cadherin 13)
- STARD8 (StAR related lipid transfer domain containing 8)
